Disease: familial isolated hypoparathyroidism
Species: Xenopus tropicalis
Database: Alliance of Genome Resources disease annotations
Description: A hypoparathyroidism characterized by by abnormal calcium metabolism causing hypocalcemia due to insufficient serum levels of bioactive parathormone (PTH), without other endocrine disorders or developmental defects.
Identifier: DOID:0111387
Synonyms: FIH
Parent terms: is a hypoparathyroidism
Child terms with annotated genes: familial isolated hypoparathyroidism 1 (1); familial isolated hypoparathyroidism 2 (1)
Evidence codes: IEA electronic annotation

Associated genes (1):
- LOC116408818 (parathyroid hormone 4-like): implicated via orthology, IEA based on PTH (Hsa)

Further genes annotated to more specific terms (1):
gcm2
